Organism: Saccharomyces cerevisiae S288C
Source: Saccharomyces Genome Database phenotype annotations

Genes whose perturbation gives this phenotype (8):
- ATG7 (Atg7p): null, classical genetics, nitrogen starvation, assay the relocalization of Rpl25p-GFP to the vacuole, and by monitoring the accumulation of free GF PMID:18391941; null, classical genetics, nitrogen starvation, reduced degradation of Rpl25p upon nitrogen starvation, a marker of ribophagy, and decreased accumul PMID:27442630
- UBP3 (mRNA-binding ubiquitin-specific protease UBP3): null, classical genetics, nitrogen starvation, assay the relocalization of Rpl25p-GFP to the vacuole, and by monitoring the accumulation of free GF PMID:18391941; null, classical genetics, nitrogen starvation, assay the relocalization of Rpl25p-GFP to the vacuole, and monitor the accumulation of free GFP PMID:20508643; null, classical genetics, nitrogen starvation, reduced degradation of Rpl25p upon nitrogen starvation, a marker of ribophagy, and decreased accumul PMID:27442630
- PRO1 (glutamate 5-kinase): null, classical genetics, nitrogen starvation, reduced degradation of Rpl25p upon nitrogen starvation, a marker of ribophagy, and decreased accumul PMID:27442630
- ATG17 (protein kinase regulatory subunit ATG17): null, classical genetics, nitrogen starvation, assay the relocalization of Rpl25p-GFP to the vacuole, and by monitoring the accumulation of free GF PMID:18391941
- BRE5 (Bre5p): null, classical genetics, nitrogen starvation, assay the relocalization of Rpl25p-GFP to the vacuole, and by monitoring the accumulation of free GF PMID:18391941
- PEP4 (proteinase A): null, classical genetics, nitrogen starvation, reduced degradation of Rpl25p upon nitrogen starvation, a marker of ribophagy, and decreased accumul PMID:27442630
- DOA1 (Doa1p): null, classical genetics, nitrogen starvation, assay the relocalization of Rpl25p-GFP to the vacuole, and monitor the accumulation of free GFP PMID:20508643
- CDC48 (AAA family ATPase CDC48): conditional, classical genetics, nitrogen starvation | permissive temperature (25°C), assay the relocalization of Rpl25p-GFP to the vacuole, and by monitoring the accumulation of free GF PMID:20508643

Phenotype: ribophagy: decreased
A form of macroautophagy selective for ribosomes that occurs in response to starvation, damage or during a shift in environmental conditions.
